Pan troglodytes: curated Gene Ontology annotations (part 3 of 7)
Source: UniProt-GOA
Evidence codes: EXP inferred from experiment; IDA direct assay; IPI physical interaction; ISS sequence or structural similarity; NAS non-traceable author statement; ND no data

dopaminergic synapse (cellular component, GO:0098691)
- CHRNA6: is active in, ISS

dynein axonemal particle (cellular component, GO:0120293)
- DNAAF4: located in, ISS

early endosome (cellular component, GO:0005769)
- CFTR: located in, ISS
- ANXA1: located in, ISS
- PCSK9: located in, ISS
- ALS2: located in, ISS
- CXCR4: located in, ISS
- APP: located in, ISS; part of, ISS

early endosome membrane (cellular component, GO:0031901)
- CFTR: located in, ISS
- ANXA1: located in, ISS
- MR1: located in, ISS

endocytic vesicle (cellular component, GO:0030139)
- ANG: located in, ISS

endomembrane system (cellular component, GO:0012505)
- TAAR1 (Trace amine-associated receptor 1): located in, ISS

endoplasmic reticulum (cellular component, GO:0005783)
- LYNX1: located in, ISS
- TOMT: located in, ISS
- PCSK9: located in, ISS
- ANGEL1: located in, ISS
- PRXL2B: located in, ISS (part of motor neuron; part of ventral root of spinal cord; part of glial cell; part of spinal cord; part of dorsal horn of spinal cord) PMID:18006499
- POFUT1: located in, ISS
- APP: located in, ISS
- PDE9A: located in, ISS
- HADHB: located in, ISS
- NPC2 (NPC intracellular cholesterol transporter 2): located in, ISS
- POMGNT2: located in, ISS
- POFUT2: located in, ISS
- GBA1: located in, ISS

endoplasmic reticulum membrane (cellular component, GO:0005789)
- CFTR: located in, ISS
- CANX (Calnexin): located in, ISS
- CYP17A1: located in, ISS
- CHRM3: located in, ISS
- MR1: located in, ISS
- B3GAT1: located in, ISS
- TAAR1: located in, ISS
- FMO3: located in, ISS
- RTN1: located in, ISS
- POMGNT2: located in, ISS
- CYP2D6: located in, ISS
- CD1D: located in, ISS
- XK: located in, ISS

endosome (cellular component, GO:0005768)
- FLOT1 (Flotillin-1): located in, ISS
- OPRM1: located in, ISS
- CAV1: located in, ISS

endosome lumen (cellular component, GO:0031904)
- NGF: located in, ISS

endosome membrane (cellular component, GO:0010008)
- ANXA1: located in, ISS
- ITM2B: located in, ISS
- CD1D: located in, ISS

euchromatin (cellular component, GO:0000791)
- RBMX: located in, ISS

eukaryotic translation initiation factor 3 complex (cellular component, GO:0005852)
- EIF3L: part of, ISS
- EIF3F: part of, ISS

external side of plasma membrane (cellular component, GO:0009897)
- CCR5: located in, ISS
- LIRa: located in, ISS

extracellular exosome (cellular component, GO:0070062)
- ANXA1: located in, ISS
- RBMX: located in, ISS
- APOE: located in, ISS

extracellular matrix (cellular component, GO:0031012)
- TGFB2: located in, ISS
- TGFB3: located in, ISS
- APOE: located in, ISS

extracellular region (cellular component, GO:0005576)
- ACE: located in, ISS; is active in, ISS
- DEFB118: located in, ISS
- LEP (Leptin): located in, ISS
- CFB: located in, ISS
- RBP4 (Retinol-binding protein 4): located in, ISS
- WNT2 (Protein Wnt-2): located in, ISS
- TGFB2: located in, ISS
- FUT6: located in, ISS
- ST8SIA4: located in, ISS
- RNASE4 (Ribonuclease 4): located in, ISS
- DEFB126 (Beta-defensin 126): located in, ISS
- DEFA6 (Defensin-6): located in, ISS
- DEFA4 (Defensin alpha 4): located in, ISS
- REN: located in, ISS
- ANXA1: located in, ISS
- MBL2: located in, ISS
- ACP3: located in, ISS (part of cerebrospinal fluid; part of blood serum; part of seminal fluid)
- APOC1A (Apolipoprotein C-I, acidic form): located in, ISS
- NAPSA: located in, ISS
- F9: located in, ISS
- LGI1: located in, ISS
- ANG: located in, ISS
- NGF: located in, ISS
- BGLAP: located in, ISS
- C2AH2orf40: located in, ISS (produced by choroid plexus epithelial cell) PMID:21349154
- DEFB4A: located in, ISS
- HMGB2: located in, ISS
- CKB: located in, ISS
- NCAN (Neurocan core protein): located in, ISS
- ITM2B: located in, ISS
- ASAH1: located in, ISS
- RNASE6 (Ribonuclease K6): located in, ISS
- SCG5 (Neuroendocrine protein 7B2): located in, ISS
- DEFB106A (Beta-defensin 106A): located in, ISS
- CCL3: located in, ISS
- APOC1B (Apolipoprotein C-I, basic form): located in, ISS
- IL3: located in, ISS
- MSTN: located in, ISS
- CKM: located in, ISS
- FSHB: located in, ISS
- IBSP (Integrin-binding sialoprotein): located in, ISS
- C6 (Complement component C6): located in, ISS
- DEFA5: located in, ISS
- ASIP: located in, ISS
- DEFB136: located in, ISS
- C1R: located in, ISS
- WNT7A (Protein Wnt-7a): located in, ISS
- DEFB1: located in, ISS
- ST8SIA2: located in, ISS
- CPE (Carboxypeptidase E): located in, ISS
- BDNF: located in, ISS
- XYLT1: located in, ISS
- APP: located in, ISS
- AGT (Angiotensinogen): located in, ISS
- APOE: located in, ISS
- IFNG (Interferon gamma): located in, ISS
- DCN (Decorin): located in, ISS
- NPC2: located in, IDA PMID:8924506
- IL10 (Interleukin-10): located in, ISS
- FGF2: located in, ISS
- PPIA: located in, ISS
- C2: located in, ISS
- SNCA: located in, ISS
- ADGRG1: located in, ISS
- TGFB1: located in, ISS
- CAMP (Cathelicidin antimicrobial peptide): located in, ISS
- XYLT2: located in, ISS

extracellular vesicle (cellular component, GO:1903561)
- APOE: located in, ISS

extrinsic component of plasma membrane (cellular component, GO:0019897)
- NOD2: is active in, ISS

filopodium (cellular component, GO:0030175)
- ACTC1: located in, ISS (part of mesenchymal stem cell)

focal adhesion (cellular component, GO:0005925)
- ACTN1: located in, ISS
- GSN (Gelsolin): colocalizes with, ISS
- G2HJE9: located in, ISS
- PXN: located in, ISS
- ACTB: located in, ISS

follicle-stimulating hormone complex (cellular component, GO:0016914)
- FSHB: part of, ISS

gamma-tubulin ring complex (cellular component, GO:0000931)
- BRCA1: part of, NAS PMID:12214252

glial limiting end-foot (cellular component, GO:0097451)
- ADGRG1: located in, ISS

growth cone (cellular component, GO:0030426)
- MAPT: located in, ISS

high-density lipoprotein particle (cellular component, GO:0034364)
- APOE: part of, ISS

immunological synapse (cellular component, GO:0001772)
- CD81: located in, ISS

inner dense plaque of desmosome (cellular component, GO:0090637)
- ACTN1: located in, ISS
- VCL: located in, ISS

intermediate filament (cellular component, GO:0005882)
- VIM: located in, ISS

intermediate-density lipoprotein particle (cellular component, GO:0034363)
- APOE: part of, ISS

lamellipodium (cellular component, GO:0030027)
- ACTN1: located in, ISS
- ROCK1: located in, ISS
- ALS2: located in, ISS
- ACTC1: located in, ISS (part of mesenchymal stem cell)

late endosome (cellular component, GO:0005770)
- PCSK9: located in, ISS
- CXCR4: located in, ISS

late endosome membrane (cellular component, GO:0031902)
- MR1: located in, ISS

lateral plasma membrane (cellular component, GO:0016328)
- ACTN1: located in, ISS
- ANXA1: located in, ISS

low-density lipoprotein particle (cellular component, GO:0034362)
- APOE: part of, ISS

lysosomal membrane (cellular component, GO:0005765)
- ATP1B1: located in, ISS
- CD1D: located in, ISS
- GBA1: located in, ISS

lysosome (cellular component, GO:0005764)
- NAPSA: located in, ISS
- TPP1: located in, ISS
- ASAH1: located in, ISS
- RNASE6: located in, ISS
- PCSK9: located in, ISS
- CXCR4: located in, ISS
- NPC2: located in, ISS
- CD1D: located in, ISS
- GBA1: located in, ISS

meiotic spindle (cellular component, GO:0072687)
- TUBB8 (Tubulin beta-8 chain): located in, ISS

melanosome (cellular component, GO:0042470)
- TPP1: located in, ISS
- FLOT1: located in, ISS
- ATP6V1G2 (V-type proton ATPase subunit G 2): located in, ISS

membrane (cellular component, GO:0016020)
- CFTR: located in, ISS
- GNA11 (Guanine nucleotide-binding protein subunit alpha): located in, ISS (part of retina; part of pineal body)
- b4Gal-T7: located in, ISS
- REN: located in, ISS
- ANXA1: located in, ISS
- CD81: located in, ISS
- MAP2K1: located in, ISS
- TGFBR1: located in, ISS
- FMO2 (Dimethylaniline monooxygenase [N-oxide-forming] 2): located in, ISS
- DEFB106A: located in, ISS
- NR0B1: located in, ISS
- RPE65: located in, ISS
- POFUT1: located in, ISS
- DEFB1: located in, ISS
- TLR2: located in, ISS
- APP: located in, ISS
- GNAT1 (G protein subunit alpha transducin 1): located in, ISS (part of pinealocyte; part of pineal body)
- GNAQ (Guanine nucleotide-binding protein subunit alpha): located in, ISS (part of retina; part of pineal body)
- SNCA: located in, ISS
- SNAP25: located in, ISS

membrane raft (cellular component, GO:0045121)
- EMP2: located in, ISS
- TPP1: located in, ISS
- FLOT1: located in, ISS
- CAV1: located in, ISS
- TLR2: located in, ISS
- PRNP: colocalizes with, ISS
- CD209 (CD209 antigen): located in, ISS
- ADGRG1: located in, ISS

microtubule (cellular component, GO:0005874)
- CDK5RAP2: located in, ISS

microtubule cytoskeleton (cellular component, GO:0015630)
- TUBA1B: is active in, ISS

microtubule plus-end (cellular component, GO:0035371)
- CDK5RAP2: located in, ISS

microvesicle (cellular component, GO:1990742)
- DEFB1: located in, ISS

microvillus (cellular component, GO:0005902)
- ICAM2 (Intercellular adhesion molecule 2): located in, ISS

midbody (cellular component, GO:0030496)
- PKP4: colocalizes with, ISS
- FLCN: colocalizes with, ISS

mitochondrial inner membrane (cellular component, GO:0005743)
- NDUFB7: located in, ISS
- MT-ND3: located in, ISS
- NDUFA12 (NADH dehydrogenase [ubiquinone] 1 alpha subcomplex subunit 12): located in, ISS
- COX5A (Cytochrome c oxidase subunit 5A, mitochondrial): located in, ISS
- COXFA4 (Cytochrome c oxidase subunit FA4): located in, ISS
- NDUFS2: located in, ISS
- MT-CO1: located in, ISS
- NDUFB8 (NADH dehydrogenase [ubiquinone] 1 beta subcomplex subunit 8, mitochondrial): located in, ISS
- MT-CO3: located in, ISS
- COX8A (Cytochrome c oxidase subunit 8A, mitochondrial): located in, ISS
- NDUFB9 (NADH dehydrogenase [ubiquinone] 1 beta subcomplex subunit 9): located in, ISS
- FECH: located in, ISS
- NDUFB5 (NADH dehydrogenase [ubiquinone] 1 beta subcomplex subunit 5, mitochondrial): located in, ISS
- ATP5F1A (ATP synthase F(1) complex subunit alpha, mitochondrial): located in, ISS
- MT-ND4L: located in, ISS
- NDUFA5 (NADH dehydrogenase [ubiquinone] 1 alpha subcomplex subunit 5): located in, ISS
- NDUFA6 (NADH dehydrogenase [ubiquinone] 1 alpha subcomplex subunit 6): located in, ISS
- NDUFS8: located in, ISS
- IFI6 (Interferon alpha-inducible protein 6): located in, ISS
- NDUFB2 (NADH dehydrogenase [ubiquinone] 1 beta subcomplex subunit 2, mitochondrial): located in, ISS
- NDUFS3: located in, ISS
- NDUFA8 (NADH dehydrogenase [ubiquinone] 1 alpha subcomplex subunit 8): located in, ISS
- NDUFS7: located in, ISS
- NDUFV1: located in, ISS
- MT-CYB (Cytochrome b): located in, ISS
- MT-CO2: located in, ISS
- NDUFA3 (NADH dehydrogenase [ubiquinone] 1 alpha subcomplex subunit 3): located in, ISS
- NDUFA13: located in, ISS
- NDUFB3 (NADH dehydrogenase [ubiquinone] 1 beta subcomplex subunit 3): located in, ISS
- NDUFS4: located in, ISS
- NDUFA7 (NADH dehydrogenase [ubiquinone] 1 alpha subcomplex subunit 7): located in, ISS
- NDUFS5 (NADH dehydrogenase [ubiquinone] iron-sulfur protein 5): located in, ISS
- MT-ND2: located in, ISS
- COX4I1 (Cytochrome c oxidase subunit 4 isoform 1, mitochondrial): located in, ISS
- NDUFB4 (NADH dehydrogenase [ubiquinone] 1 beta subcomplex subunit 4): located in, ISS
- NDUFS1: located in, ISS
- LDHB: located in, ISS
- MT-ND6: located in, ISS
- NDUFV3 (NADH dehydrogenase [ubiquinone] flavoprotein 3, mitochondrial): located in, ISS
- NDUFB11 (NADH dehydrogenase [ubiquinone] 1 beta subcomplex subunit 11, mitochondrial): located in, ISS
- MT-ND1: located in, ISS
- NDUFB6 (NADH dehydrogenase [ubiquinone] 1 beta subcomplex subunit 6): located in, ISS
- COX7C (Cytochrome c oxidase subunit 7C, mitochondrial): located in, ISS
- NDUFC2 (NADH dehydrogenase [ubiquinone] 1 subunit C2): located in, ISS
- NDUFS6 (NADH dehydrogenase [ubiquinone] iron-sulfur protein 6, mitochondrial): located in, ISS
- HADHB: located in, ISS
- NDUFB10 (NADH dehydrogenase [ubiquinone] 1 beta subcomplex subunit 10): located in, ISS
- NDUFB1 (NADH dehydrogenase [ubiquinone] 1 beta subcomplex subunit 1): located in, ISS
- MT-ND4: located in, ISS
- MT-ND5: located in, ISS
- NDUFA11 (NADH dehydrogenase [ubiquinone] 1 alpha subcomplex subunit 11): located in, ISS
- NDUFC1 (NADH dehydrogenase [ubiquinone] 1 subunit C1, mitochondrial): located in, ISS
- NDUFV2: located in, ISS

mitochondrial intermembrane space (cellular component, GO:0005758)
- NDUFB7: located in, ISS
- NDUFA8: located in, ISS
- NDUFS5: located in, ISS
- NDUFS1: located in, ISS

mitochondrial matrix (cellular component, GO:0005759)
- ACADM (Medium-chain specific acyl-CoA dehydrogenase, mitochondrial): located in, ISS
- PDHA1: located in, ISS
- BCKDHA: located in, ISS; is active in, ISS
- NGB: located in, ISS
- NDUFA9 (NADH dehydrogenase [ubiquinone] 1 alpha subcomplex subunit 9, mitochondrial): located in, ISS
- NDUFA10 (NADH dehydrogenase [ubiquinone] 1 alpha subcomplex subunit 10, mitochondrial): located in, ISS
- PGK1: located in, ISS
- NDUFAF1 (Complex I intermediate-associated protein 30, mitochondrial): located in, ISS

mitochondrial membrane (cellular component, GO:0031966)
- NDUFS3: located in, ISS
- ZDHHC8: located in, ISS
- NDUFA13: located in, ISS

mitochondrial nucleoid (cellular component, GO:0042645)
- ELAC2: located in, ISS

mitochondrial outer membrane (cellular component, GO:0005741)
- HADHB: located in, ISS
- UBB (Polyubiquitin-B): located in, ISS

mitochondrial small ribosomal subunit (cellular component, GO:0005763)
- MRPS18B (Small ribosomal subunit protein mS40): part of, ISS

mitochondrion (cellular component, GO:0005739)
- NDUFS2: located in, ISS
- NDUFS8: located in, ISS
- IFI6: located in, ISS
- NOD2: located in, ISS
- NDUFA8: located in, ISS
- SOD1: located in, ISS
- NDUFA13: located in, ISS
- TRIM39 (E3 ubiquitin-protein ligase TRIM39): located in, ISS
- NDUFS5: located in, ISS
- MRPS18B: located in, ISS
- NDUFS1: located in, ISS
- GPX1: located in, ISS
- IFIT3: located in, ISS
- HADHB: located in, ISS
- TAFAZZIN (Tafazzin): located in, ISS
- UQCRFS1: located in, ISS
- APEX1: located in, ISS
- ELAC2: located in, ISS
- BLOC1S2 (Biogenesis of lysosomal organelles complex-1, subunit 2): located in, ISS PMID:18188704
- NDUFAB1: located in, ISS
- DNM1L: located in, ISS
- NDUFAF1: located in, ISS

mitotic spindle (cellular component, GO:0072686)
- PKP4: located in, ISS

motile cilium (cellular component, GO:0031514)
- ANXA1: located in, ISS
- TAS2R43 (Taste receptor type 2 member 43): located in, ISS

multivesicular body, internal vesicle (cellular component, GO:0097487)
- APOE: located in, ISS

myelin sheath (cellular component, GO:0043209)
- PRXL2B: located in, ISS (part of oligodendrocyte) PMID:18006499

neuromuscular junction (cellular component, GO:0031594)
- LRP4: located in, ISS (part of myotube)

neuron projection (cellular component, GO:0043005)
- IQGAP1: located in, ISS

neuronal cell body (cellular component, GO:0043025)
- CRIPT: located in, ISS
- SOD1: located in, ISS
- LRP4: located in, ISS

nuclear envelope (cellular component, GO:0005635)
- RANBP2: located in, ISS
- NRM (Nurim): located in, ISS
- ABCF1: located in, ISS

nuclear inner membrane (cellular component, GO:0005637)
- NRM: located in, ISS

nuclear matrix (cellular component, GO:0016363)
- VIM: located in, ISS

nuclear membrane (cellular component, GO:0031965)
- RANBP2: located in, EXP PMID:22959972
- MACO1 (Macoilin): located in, ISS

nuclear periphery (cellular component, GO:0034399)
- MSX1: is active in, ISS

nuclear pore (cellular component, GO:0005643)
- RANBP2: part of, ISS

nuclear speck (cellular component, GO:0016607)
- DDX5: located in, ISS
- SRY: located in, ISS
- AFF2: located in, ISS
- APEX1: located in, ISS

nuclear stress granule (cellular component, GO:0097165)
- EIF4A1 (Eukaryotic initiation factor 4A-I): located in, ISS

nucleolus (cellular component, GO:0005730)
- EEF1A1: located in, ISS
- DDX5: located in, ISS
- MYC: located in, ISS
- ANG: located in, ISS
- H1-8: NOT located in, ISS
- PML: located in, ISS
- PRKRIP1: located in, ISS
- APEX1: located in, ISS

nucleoplasm (cellular component, GO:0005654)
- MYC: located in, ISS
- PML: located in, ISS
- NDUFA13: located in, ISS
- DHX16: located in, ISS
- APEX1: located in, ISS
- ABCF1: located in, ISS

nucleosome (cellular component, GO:0000786)
- TNP2: part of, ISS

nucleotide-excision repair complex (cellular component, GO:0000109)
- ERCC1: part of, ISS

nucleus (cellular component, GO:0005634)
- CFTR: located in, ISS
- ATOH1 (Transcription factor ATOH1): located in, ISS
- NR1I3: located in, ISS
- GLI3: located in, ISS
- EMP2: located in, ISS
- EEF1A1: located in, ISS
- MEOX1: located in, ISS
- RANBP2: located in, EXP PMID:22959972
- MAPK14: located in, ISS; located in, ISS PMID:10601328
- ACTR6 (Actin-related protein 6): located in, ISS
- PROX1 (Prospero domain-containing protein): located in, ISS
- HSP90AA1: located in, ISS
- DDX5: located in, ISS
- LHX1: located in, ISS
- WIZ (C2H2-type domain-containing protein): located in, ISS
- NRF1: located in, ISS
- SRY: located in, ISS
- ANXA1: located in, ISS
- HNRNPA1: located in, ISS
- MAP2K1: located in, ISS
- MYC: located in, ISS
- HESX1: located in, ISS
- ANG: located in, ISS; is active in, ISS
- TBPL2: located in, ISS
- SOX9: located in, ISS
- MYD88: located in, ISS
- GTF2H4: located in, ISS
- SPATA4 (Spermatogenesis-associated protein 4): located in, ISS
- HMGB2: located in, ISS
- ZNHIT3: located in, ISS
- H1-8: located in, ISS
- MSX1: located in, ISS
- RNH1: located in, ISS; is active in, ISS
- TFE3: located in, ISS
- APOBEC3G: located in, ISS
- BRCA2: located in, ISS
- NR0B1: located in, ISS
- BRCA1: located in, ISS
- SOD1: located in, ISS
- ZNF24: located in, ISS
- TRIM26: located in, ISS
- NDUFA13: located in, ISS
- RBMX: located in, ISS
- MDC1: located in, ISS
- PPARGC1A: located in, ISS
- ANGEL1: located in, ISS
- TRIM39: located in, ISS
- ZHX1: is active in, ISS
- KDM5D: located in, ISS
- ATN1: located in, ISS
- TRIM15: located in, ISS
- ACTB: located in, ISS
- DHX16: located in, ISS
- PRM2: located in, ISS
- PPP1R10: located in, ISS
- TNP2: located in, ISS
- RNF114: located in, ISS
- TRIM5: located in, ISS
- APP: located in, ISS
- ZNF16 (Zinc finger protein 16): located in, ISS
- FAM107A (Actin-associated protein FAM107A): located in, ISS
- INPP5E: located in, ISS
- DUSP29: located in, ISS
- MEGF8 (Multiple epidermal growth factor-like domains protein 8): located in, ISS (part of fibroblast)
- TCF19 (Transcription factor 19): located in, ISS
- FGF2: located in, ISS
- AR: located in, ISS
- PPIA: located in, ISS
- APEX1: located in, ISS
- ELAC2: located in, ISS
- G2HHN5: located in, ISS
- FLCN: located in, ISS
- RB1: located in, ISS
- SP100: located in, ISS
- SNCA: located in, ISS
- NFKBIL1 (NF-kappa-B inhibitor-like protein 1): located in, ISS
- TCP10L (T-complex protein 10A homolog 1): located in, ISS
- TGFB1: located in, ISS
- CCNT1: is active in, ISS; located in, ISS
- DNAAF4: located in, ISS

organelle membrane (cellular component, GO:0031090)
- ITM2B: located in, ISS

outer dense plaque of desmosome (cellular component, GO:0090636)
- ACTN1: located in, ISS
- VCL: located in, ISS

pericentriolar material (cellular component, GO:0000242)
- CDK5RAP2: located in, ISS

perikaryon (cellular component, GO:0043204)
- SCN1B: located in, ISS
- OPRM1: located in, ISS
- GAP43: located in, ISS
- APP: located in, ISS

perinuclear region of cytoplasm (cellular component, GO:0048471)
- OPN1SW (Short-wave-sensitive opsin 1): located in, ISS
- KCNS1: located in, ISS
- AANAT: located in, ISS
- EIF4E: located in, ISS
- ANGEL1: located in, ISS
- EIF4A1: located in, ISS
- PKP4: located in, ISS
- BDNF: located in, ISS
- CDK5RAP2: located in, ISS
- CAV2: located in, ISS PMID:18081315

phagophore assembly site (cellular component, GO:0000407)
- ATG13 (Autophagy-related protein 13): located in, ISS

photoreceptor inner segment (cellular component, GO:0001917)
- OPN1SW: located in, ISS
- SNAP25: located in, ISS

photoreceptor outer segment (cellular component, GO:0001750)
- GNA11: located in, ISS (part of retina)
- OPN1SW: located in, ISS
- GNAQ: located in, ISS (part of retina)

pi-body (cellular component, GO:0071546)
- ASZ1 (Ankyrin repeat, SAM and basic leucine zipper domain-containing protein 1): located in, ISS

plasma membrane (cellular component, GO:0005886)
- CFTR: located in, ISS
- ACE: located in, ISS; is active in, ISS
- MRGPRX2: located in, ISS
- SCNN1D: is active in, ISS
- GPR15 (G protein-coupled receptor 15): located in, ISS
- DPP6: located in, ISS
- DRD3: located in, ISS
- OPN1SW: located in, ISS
- RHAG: located in, ISS
- KCNS1: located in, ISS
- HTR2C: located in, ISS
- GPR34 (Probable G protein-coupled receptor 34): located in, ISS
- FASLG (Tumor necrosis factor ligand superfamily member 6): located in, ISS
- EMP2: located in, ISS; colocalizes with, ISS
- EEF1A1: located in, ISS
- PCDHB6: located in, ISS
- KCNK2: located in, ISS
- HTR6: located in, ISS; is active in, ISS
- GRIK4 (Glutamate receptor ionotropic, kainate 4): located in, ISS
- RAP1B: located in, ISS
- KLRC2: located in, ISS
- IL1RAPL1: located in, ISS
- CD22 (B-cell receptor CD22): located in, ISS
- ANXA1: located in, ISS
- ATP5F1A: located in, ISS
- SCN1B: located in, ISS
- CD81: located in, ISS
- HTR1E: located in, ISS
- ACP3: located in, ISS (part of growth cone; part of spinal cord; part of sensory neuron of dorsal root ganglion; part of pain receptor cell)
- DSTYK: located in, ISS
- IL2RB: located in, ISS
- FPR3 (N-formyl peptide receptor 3): located in, ISS
- CHRM2: located in, ISS
- SELL: located in, ISS
- ICAM1 (Intercellular adhesion molecule 1): located in, ISS
- CHRM3: located in, ISS
- XKR9: located in, ISS
- NOD2: located in, ISS
- HTR1F: located in, ISS
- KRT1: located in, ISS
- CHRNB3 (Neuronal acetylcholine receptor subunit beta-3): located in, ISS
- FPR1: located in, ISS
- DRD2: located in, ISS
- ATP1B1: located in, ISS
- ITM2B: located in, ISS
- MR1: located in, ISS
- KLRC1: located in, ISS
- TAAR5: located in, ISS
- PLAUR (Urokinase plasminogen activator surface receptor): located in, ISS
- VCL: located in, ISS
- SOD1: colocalizes with, ISS
- G2HJE9: located in, ISS
- VIM: located in, ISS
- DVL1: located in, ISS
- NCR3 (Natural cytotoxicity triggering receptor 3): located in, ISS
- TAS2R16 (Taste receptor type 2 member 16): located in, ISS
- CHRNA4: located in, ISS
- ROCK1: located in, ISS
- PRKCA (Protein kinase C): located in, ISS
- XKR5 (XK-related protein 5): located in, ISS; is active in, ISS
- PCDHA7: located in, ISS
- HTR1B: located in, ISS
- GPC3: located in, ISS
- TAAR6: located in, ISS; is active in, ISS
- ICAM2: located in, ISS
- EIF4A1: located in, ISS
- FLOT1: located in, ISS
- PRSS12: located in, ISS
- OPRM1: located in, ISS
- ICAM4 (Intercellular adhesion molecule 4): located in, ISS
- CXCR4: located in, ISS
- PXN: located in, ISS
- HRH1: located in, ISS
- HTR1A: located in, ISS
- ICAM3 (Intercellular adhesion molecule 3): located in, ISS
- CHRNA2 (Neuronal acetylcholine receptor subunit alpha-2): located in, ISS
- CCR5: located in, ISS
- HFE (Hereditary hemochromatosis protein homolog): located in, ISS
- CAV1: located in, ISS
- FPR2 (N-formyl peptide receptor 2): located in, ISS
- TAAR1: located in, ISS
- ACTB: located in, ISS
- ZDHHC5: located in, ISS
- MCHR1 (Melanin-concentrating hormone receptor 1): located in, ISS
- XKR4: located in, ISS
- GAP43: located in, ISS
- C5AR1: located in, ISS
- CHRNA5 (Neuronal acetylcholine receptor subunit alpha-5): located in, ISS
- ST8SIA2: located in, ISS
- PKP4: located in, ISS
- APP: located in, ISS
- PRNP: located in, ISS
- XKR7 (XK-related protein 7): located in, ISS; is active in, ISS
- AGTR1: located in, ISS
- KLRD1 (Natural killer cells antigen CD94): located in, ISS
- CD4: located in, ISS
- PCDHA4: located in, ISS
- CR1: located in, ISS
- MC1R (Melanocyte-stimulating hormone receptor): located in, ISS
- ATP6V1G1: located in, ISS
- TYROBP: located in, ISS
- RHCG: located in, ISS
- IGF1R: located in, ISS
- MAPT: located in, ISS
- PCDHB8: located in, ISS
- FLCN: located in, ISS
- GRIN2A: located in, ISS
- ADGRG1: located in, ISS
- CD1D: located in, ISS
- SNAP25: located in, ISS
- XK: is active in, ISS; located in, ISS
- RHBG: located in, ISS
- XKR8: located in, ISS; is active in, ISS

plasma membrane raft (cellular component, GO:0044853)
- LRP4: located in, ISS
- CAV2: located in, ISS PMID:15569306

postsynapse (cellular component, GO:0098794)
- OPHN1: located in, ISS

postsynaptic density (cellular component, GO:0014069)
- CRIPT: located in, ISS
- ALS2: located in, ISS
- LRP4: located in, ISS (part of forebrain)
- GRIN2A: located in, ISS

postsynaptic membrane (cellular component, GO:0045211)
- GRIK4: located in, ISS
- CHRM2: located in, ISS
- DRD2: is active in, ISS
- GRIN2A: located in, ISS

presynapse (cellular component, GO:0098793)
- CNR1: located in, ISS
- OPHN1: located in, ISS

presynaptic membrane (cellular component, GO:0042734)
- CHRNA6: is active in, ISS
- GRIK4: located in, ISS
- CHRNA4: located in, ISS

protein-containing complex (cellular component, GO:0032991)
- CRTAP: part of, ISS
- LHX1: part of, ISS
- SOX9: part of, ISS
- NOD2: part of, ISS
- BRCA2: part of, ISS
- SOD1: part of, ISS
- ALS2: part of, ISS
- PPIB: part of, ISS
- KRT5: part of, ISS
- ACTB: part of, ISS

proton-transporting ATP synthase complex (cellular component, GO:0045259)
- ATP5F1A: part of, ISS
- MT-ATP8 (ATP synthase protein 8): part of, ISS
- MT-ATP6: part of, ISS

pyruvate dehydrogenase complex (cellular component, GO:0045254)
- PDHA1: part of, ISS

recycling endosome (cellular component, GO:0055037)
- TPP1: located in, ISS
- APP: located in, ISS

recycling endosome membrane (cellular component, GO:0055038)
- CFTR: located in, ISS

respiratory chain complex (cellular component, GO:0098803)
- NDUFA13: located in, ISS

respiratory chain complex I (cellular component, GO:0045271)
- NDUFB7: part of, ISS
- NDUFA12: part of, ISS
- NDUFS2: part of, ISS
- NDUFB8: part of, ISS
- NDUFB9: part of, ISS
- NDUFB5: part of, ISS
- MT-ND4L: part of, ISS
- NDUFA5: part of, ISS
- NDUFA6: part of, ISS
- NDUFS8: part of, ISS
- NDUFB2: part of, ISS
- NDUFS3: part of, ISS
- NDUFA8: part of, ISS
- NDUFS7: part of, ISS
- NDUFV1: part of, ISS
- NDUFA3: part of, ISS
- NDUFA13: part of, ISS
- NDUFB3: part of, ISS
- NDUFS4: part of, ISS
- NDUFA7: part of, ISS
- NDUFS5: part of, ISS
- NDUFB4: part of, ISS
- NDUFS1: part of, ISS
- NDUFV3: part of, ISS
- NDUFA9: part of, ISS
- NDUFB11: part of, ISS
- NDUFA10: part of, ISS
- NDUFB6: part of, ISS
- NDUFC2: part of, ISS
- NDUFS6: part of, ISS
- NDUFB10: part of, ISS
- NDUFB1: part of, ISS
- NDUFAB1: part of, ISS
- NDUFA11: part of, ISS
- NDUFC1: part of, ISS
- NDUFV2: part of, ISS

respiratory chain complex IV (cellular component, GO:0045277)
- COXFA4: part of, ISS
- MT-CO1: part of, ISS
- MT-CO3: part of, ISS
- MT-CO2: part of, ISS

ribonucleoprotein complex (cellular component, GO:1990904)
- HNRNPA1: part of, ISS
- APOBEC3G: part of, ISS

ribosome (cellular component, GO:0005840)
- NR0B1: located in, ISS

ripoptosome (cellular component, GO:0097342)
- FADD (FAS-associated death domain protein): part of, ISS
- RIPK1: part of, ISS
- CASP8: part of, ISS

rough endoplasmic reticulum membrane (cellular component, GO:0030867)
- MACO1: located in, ISS

ruffle (cellular component, GO:0001726)
- ROCK1: located in, ISS
- ALS2: located in, ISS

sarcolemma (cellular component, GO:0042383)
- ACTN1: located in, ISS
- PDE9A: located in, ISS

sarcoplasm (cellular component, GO:0016528)
- MB: located in, ISS

secretory granule (cellular component, GO:0030141)
- BRCA2: located in, ISS
- DEFA5: located in, ISS

septin complex (cellular component, GO:0031105)
- SEPTIN7: part of, ISS

site of double-strand break (cellular component, GO:0035861)
- MDC1: is active in, ISS

smooth muscle dense body (cellular component, GO:0030486)
- ACTN1: located in, ISS

sodium channel complex (cellular component, GO:0034706)
- SCNN1D: part of, ISS

spectrin-associated cytoskeleton (cellular component, GO:0014731)
- RHBG: located in, ISS

sperm flagellum (cellular component, GO:0036126)
- G2HGU0: located in, ISS

sperm midpiece (cellular component, GO:0097225)
- DEFB1: located in, ISS

sperm principal piece (cellular component, GO:0097228)
- SCNN1A: located in, ISS

spindle midzone (cellular component, GO:0051233)
- PKP4: located in, ISS

spindle pole (cellular component, GO:0000922)
- PKP4: located in, ISS
- CDK5RAP2: located in, ISS

spliceosomal complex (cellular component, GO:0005681)
- TFIP11: part of, ISS

stress fiber (cellular component, GO:0001725)
- ACTN1: located in, ISS
- PXN: located in, ISS

supraspliceosomal complex (cellular component, GO:0044530)
- RBMX: part of, ISS

symbiont cell surface (cellular component, GO:0106139)
- CFB: is active in, ISS
- MBL2: is active in, ISS
- C1R: is active in, ISS
- C2: is active in, ISS

synapse (cellular component, GO:0045202)
- LGI1: located in, ISS
- GAP43: located in, ISS
- FAM107A: located in, ISS
- SNCA: located in, ISS
- GRIN2A: located in, ISS

synaptic membrane (cellular component, GO:0097060)
- CHRNA6: located in, ISS
- CHRNB3: located in, ISS
- CHRNA4: located in, ISS
- CHRNA2: located in, ISS
- CHRNA5: located in, ISS
- LRP4: located in, ISS

terminal web (cellular component, GO:1990357)
- ACTN1: located in, ISS
- VCL: located in, ISS

tetraspanin-enriched microdomain (cellular component, GO:0097197)
- CD81: located in, ISS

trans-Golgi network (cellular component, GO:0005802)
- FUT9: located in, ISS
- FUT4: located in, ISS
- GBA1: located in, ISS

trans-Golgi network membrane (cellular component, GO:0032588)
- FUT9: located in, ISS
- ST3GAL1: located in, ISS

transcription factor TFIIH holo complex (cellular component, GO:0005675)
- GTF2H4: part of, ISS

tubulin complex (cellular component, GO:0045298)
- MAPT: part of, ISS

vacuolar proton-transporting V-type ATPase, V1 domain (cellular component, GO:0000221)
- ATP6V1G1: part of, ISS
- ATP6V1G2: part of, ISS

very-low-density lipoprotein particle (cellular component, GO:0034361)
- APOE: part of, ISS

vesicle (cellular component, GO:0031982)
- NOD2: located in, ISS
- IBSP: located in, ISS
- ALS2: located in, ISS
- CAMP: located in, ISS

vesicle membrane (cellular component, GO:0012506)
- ACP3: located in, ISS (part of growth cone; part of spinal cord; part of sensory neuron of dorsal root ganglion; part of pain receptor cell)

voltage-gated potassium channel complex (cellular component, GO:0008076)
- DPP6: part of, ISS
- KCNS1: part of, ISS

voltage-gated sodium channel complex (cellular component, GO:0001518)
- SCN1B: part of, ISS
